GO term: positive regulation of oogenesis
Species: Caenorhabditis elegans
Database: Gene Ontology annotations
Description: Any process that activates or increases the frequency, rate or extent of oogenesis.
Identifier: GO:1905881
Synonyms: positive regulation of ovum development; up regulation of oogenesis; up regulation of ovum development; up-regulation of oogenesis; up-regulation of ovum development; upregulation of oogenesis
Parent terms: is a positive regulation of cell development; is a positive regulation of multicellular organismal process; is a regulation of oogenesis; is a positive regulation of reproductive process
Regulates: positively regulates oogenesis
Aspect: biological process
Evidence codes: IMP mutant phenotype

Genes annotated directly (3):
- rnp-4 (RNA-binding protein rnp-4): involved in, IMP PMID:14706697
- mag-1 (Protein mago nashi homolog): involved in, IMP PMID:10656761; IMP PMID:14706697
- simr-1 (Protein simr-1): involved in, IMP PMID:32338603
